Gene list: hsa-miR-520f
Species: Homo sapiens
Database: Harmonizome dataset TargetScan Predicted Conserved microRNA Targets
Link: http://www.targetscan.org/cgi-bin/targetscan/vert_70/targetscan.cgi?mirg=hsa-miR-520f
Set type: microRNA
Association: target gene-microRNA associations predicted using conserved miRNA seed sequences
Measurement: association by computational motif search

Genes (545):
RALGPS2 SLCO3A1 LDOC1 KIF23 SEPTIN2 INSIG2 ZNF654 TMEM263 FBN1 EFEMP1 LMO3 ADCYAP1 IL6ST LRRTM4 LCOR OLFM3 ARID4B ARF6 TMX1 MTFR1 GHITM RARB POMP FGD4 ACOT13
MAML2 FAM234B PRDM2 PRC1 EBF2 FNIP2 PHKA1 TMEM74 SSX2IP KCNJ2 ESRRB ASCC1 ASF1B LAMA3 DDHD1 OSBPL8 STK17B AVIL VAMP3 RASSF2 RAP1A PBX3 ZBTB26 CHMP4C VXN
KLF4 RBL1 CREB5 LRP2BP FAM13B TRERF1 CDK19 LHX6 ITFG1 ISM2 MCL1 TUBG1 CACNG3 VLDLR JPT1 RRAGD MRTFB AK2 FAM222A AQP2 CD83 DENND5B CRLS1 USP42 STRIP2
PKN2 NFYA GPR137C C2orf69 PDCD1LG2 ASF1A SOX9 PAK5 EXPH5 DGKB PRDM8 MTFR1L NT5C3A ATAD2 PHC3 PCGF5 PIP4K2A KDM1B MARCHF5 DCUN1D5 INTS6 FYCO1 FZD10 STXBP1 TGFBR2
UBE2B ZDHHC20 BAZ1A ANKRD50 IRF9 CDCA7 EIF2S1 MNT TET1 CYP26B1 A1CF ZBTB11 SENP1 C17orf78 TUB ASH1L PRDM4 TLCD3A LCORL OCRL CDH4 PDCD4 OBI1 LEFTY1 ACBD5
RGMB RGMA SOCS3 UBE2E2 MEGF9 CDKN1B CAMSAP2 SMC1A SRSF12 CFL2 LRIT1 ARF1 TP73 TSEN34 TIPARP MED12L ACVR1C ZFYVE26 RBFOX2 ADAMTSL3 AMER2 MED13 VSX1 UBXN1 LYST
MKRN1 SLC33A1 SPOPL LETMD1 GREB1 WDR37 MECP2 EDNRB VASH2 ASAP2 MDGA2 ESR1 RFX7 MAP3K2 CACUL1 TEX261 ELK4 EPX GUCY1A1 USP24 ANO6 MFN2 SOS1 CDC25B MYCBP
CUX2 ZNF462 MEX3C DNAJA2 CXCL14 RBFOX1 LRP12 FBXW11 ITPR3 DNAJC13 HS3ST4 CCSER2 NHLRC2 PGBD5 JAK1 POLK NOVA1 SNX9 LIF ZNF597 RPS6KA3 FAM117B LUC7L2 DERL2 PICALM
TMUB2 USP12 PLPP3 UNK PCDH7 ARHGAP30 DLL4 ZFPM2 RSBN1L ATP8A1 NR2C2 ST3GAL5 RNF6 DAPP1 SAR1B TOX IRAK4 SNX21 FGD5 CSGALNACT2 NTN4 ZNF800 SAMD12 FIGN SS18L1
STX16 IKZF2 ARHGAP26 ZBTB44 MKNK2 MINK1 ZKSCAN1 QSER1 ANKRD13B SYTL4 GOLM2 SLITRK3 RAB22A TMEM87A RASAL2 ARHGEF3 TFAP4 TSHZ3 WDR26 IRF2 ARID4A AEBP2 TRAPPC14 CAMSAP1 ATP2B4
WFS1 CROT NHSL3 GAS2 RDX STX11 TNFAIP1 NEK1 ZNFX1 ATF6B ZZZ3 PPP2R3A UNKL RBMS2 NR2C1 NANOS1 SNX8 SLC22A23 MBD2 BACH2 IRAK2 ARL4C ATXN3 ATXN7 CLIP4
ARHGEF9 MTUS1 MBNL1 ZBTB7A ODF2L ADCY7 SIK1 IGDCC3 C1orf21 RNF24 TUSC3 LEFTY2 TRPS1 ZMYND11 RB1CC1 SAMTOR MMP24 ITGA9 SYNC PTPN21 MEF2C ZNF180 GAB2 KMT5C PWWP3B
ABCA1 YTHDF3 WASL HIF1AN APP ZBTB20 JAZF1 ARHGEF7 SP1 CRTC2 ALG9 FAT3 ARMC8 CENPF RBM24 SPTBN1 PKIA ZNF25 TNRC6B IPPK SLC46A2 DDX3X EMX2 ZNF367 SYAP1
BAGE3 THRB BAGE2 CCDC6 UBL3 MTF1 TRIM44 ROCK1 SOX5 AK1 USP53 ZFHX3 ORMDL3 SLC17A7 TAOK1 FAM20A GXYLT1 MBNL2 ADAMTS18 MIER1 PRMT6 FAM177A1 MYO1D GLIS3 FAXC
BAGE4 GDF11 BAGE5 NHLRC3 SMARCC2 P2RX4 RAPGEFL1 CDH2 CNOT2 SLC39A11 SMAD9 FMNL3 RSF1 MFAP1 TARDBP ERBB4 PRX MEX3A HCN4 TRAK1 KCNMA1 NETO1 ZDHHC8 RNF144A UBASH3B
RICTOR UBN2 TMTC1 MICALL1 POU4F1 ZBTB43 ARHGEF17 FOXO3 SYT14 COL5A3 IPO7 CPD DNAJC27 ZNF2 LRP8 ARSJ TNRC18 GALNT7 OSTM1 BICRAL BMPR2 MAP3K14 ZDHHC3 ZNF385A HECW2
RGL1 NCOA3 HOOK3 CCND2 DOK4 ZBTB41 VGLL3 RPS6KA6 LMBR1L RABEP1 RAB11A TAF1 PLLP CXCL8 RIMKLA SLC16A9 TOM1L2 ZMYM2 CREBRF SLC4A7 AP3M1 MTMR12 FRMD4A SYNRG NOTUM
RC3H1 RABGAP1 CACNA1E NPTX1 KLHL18 UPF3A IL2RA KIF3B WNT5A PDK3 SPRED1 LYRM2 NSD1 SLC6A9 PURB JADE2 SIRPA TET2 AKT3 CREB3L2 NAPEPLD PSEN1 PAPOLA AGFG2 CBL
EPAS1 CLSPN TNS1 DSTYK SPRY3 ARL4A CC2D1A TBCEL CUX1 ESYT1 ARFIP2 DENND1B RXRB TBC1D20 PPARGC1B EZH1 KREMEN1 RAPGEF5 TET3 PLCB1 C19orf48P VANGL2 CYB561D1 TAB3 ZRANB1
ANKRD52 ARID1B FLI1 ZFP91 SOX6 USP46 PPARD DCP1A MYRF CCND1 BLTP3A KLHL15 LYPD6 RXRA ZNF436 YOD1 KPNA1 ZNF862 AAK1 ZNF148 PLXNA1 MOB4 HSPE1-MOB4 ZBTB47 FOXN4
CMTM4 KMT2A SLC9A2 LPP GATAD2B TRIM14 CEP350 TBL1XR1 MAPK1 UHMK1 ATP2B2 RUBCN FAM110B CDC25A OPCML XYLT1 KCNK10 MTMR3 HS2ST1 ATXN1 TMEM242 GRHL2 SELENOI TENT5C ZNF618
CNR1 PTGR3 IGF2BP1 LRATD1 BNC2 TMTC3 AGPS KIAA0513 EIF4B PRDM16 SNTB2 APBB2 MBNL3 FRAS1 TNRC6C PTPRD NFIA DLG3 PAN3 ANKRD12
